# PC(20:0/24:0)

Organism: Homo sapiens
Source: Harmonizome dataset HMDB Metabolites of Enzymes
Set type: metabolite
Association: protein-metabolite associations by manual literature curation
Measurement: association by literature curation

Genes (77):
ABCB4, APOA5, ARFGAP1, ATP10A, ATP10B, ATP10D, ATP11A, ATP11B, ATP11C, ATP8A1, ATP8A2, ATP8B1, ATP8B2, ATP8B3, ATP8B4, ATP9A, BDH1, CEPT1, CHKA, CHPT1, CLC, LCAT, LPCAT1, LPCAT2, LPCAT3,
LRAT, LYPLA1, LYPLA2, MOGAT2, PCTP, PCYT1A, PCYT1B, PEBP1, PEBP4, PEMT, PITPNA, PITPNB, PITPNM1, PITPNM2, PITPNM3, PLA2G10, PLA2G12A, PLA2G12B, PLA2G15, PLA2G1B, PLA2G2A, PLA2G2C, PLA2G2D, PLA2G2E, PLA2G2F,
PLA2G3, PLA2G4A, PLA2G4B, PLA2G4C, PLA2G4D, PLA2G4E, PLA2G4F, PLA2G5, PLA2G6, PLB1, PLCD3, PLD1, PLD2, PLD3, PLD4, PLD6, PLSCR1, PLSCR2, PLSCR3, PLSCR4, PLSCR5, PLTP, PNPLA6, PTDSS1, SCGB1A1,
SGMS1, SGMS2

Link: http://www.hmdb.ca/metabolites/HMDB08289
